Organism: Homo sapiens
Source: Gene Ontology annotations
Aspect: molecular function
Evidence codes: IBA biological aspect of ancestor; IDA direct assay; IEA electronic annotation; ISS sequence or structural similarity

Genes annotated directly (3):
- BPNT2 (3'(2'), 5'-bisphosphate nucleotidase 2): enables, IBA; IEA
- NT5C: enables, ISS; IEA
- NT5M: enables, IDA PMID:16004879; IEA

GO term: 3'-nucleotidase activity
Catalysis of the reaction: a 3'-ribonucleotide + H2O = a ribonucleoside + phosphate.
Identifier: GO:0008254
Synonyms: 3' nucleotidase activity
Parent terms: is a nucleotidase activity
